Transcription factor: NCOA1 (nuclear receptor coactivator 1)
Species: Homo sapiens
Database: ChEA3 tissue library, endocrine glands
Content: genes co-expressed with the factor in samples of this tissue

Co-expressed genes (300):
SPTBN1, NEXMIF, SIK2, REPS2, PCGF5, ARHGAP32, FMO5, SPTBN2, TSPYL1, PLCL1, PRLR, LAMB2, MBNL2, FBLN1, TAPT1, WWP2, CAB39L, ARHGEF3, BBX, RAB22A, SLMAP, SREBF2, IL1R1, PI4KA, PHACTR2,
SERINC1, VWA8, GIGYF2, KANSL1L, SLC9D1, MADD, C1orf21, SETD7, DNAH11, PHKA1, MYO5A, WDFY3, KIF5B, KIAA0232, MGAT4A, AMFR, YPEL2, ROCK2, IL6ST, NEK7, TCF12, DIP2C, CD46, EXOC6B, ATP7B,
ZNF704, ARFGEF2, LMBRD2, STXBP5, BRD1, TMEM131, CDH23, SPTB, OCRL, PRRC2B, KIF13B, CADM4, SLC49A4, RFC1, TMEM61, NPY6RP, LMTK2, GNS, PLA2G4A, LRP6, HCFC2, SGK1, BMPR2, SLC2A13, KCTD3,
RARRES2, TAB3, KLHL29, EPN3, ITGA1, ARHGAP10, RNF217, SLC41A2, STK38L, RAPGEF5, MSI2, CYP7B1, PARD3B, MFSD6, ANKS1A, CRACD, SLC36A1, CACNA1H, FOXL2, TRIP12, BUB1B-PAK6, UBR3, SMPDL3A, FBXO3, GPD1L,
PLCB1, KBTBD11, ITPR2, PPM1L, ROR2, PCNX1, ANO6, GREM2, PITPNM2, STAT3, CPEB4, ESRRG, COL26A1, PFKM, NEDD9, ADAM23, PVALB, RAB3GAP1, RTN1, TCAF1P1, GJA1, ACO2, CHDH, CNTNAP5, PAX1,
ITGAV, MAPK4, SELENOI, PEX5, GATA3, CLIP1, GLS, PIK3R1, C2CD2, PCDHAC1, FOXN3, DCAF12L2, DSTYK, PDCD6IP, MAP3K3, PCDHAC2, CASR, TNFSF10, IPMK, ATE1, ABCG1, AUH, OSGIN2, NHERF1, PDZRN3,
SLC12A2, HTR2B, SLC1A4, RCBTB1, EPHA7, CEP350, LRRC61, PKD2, CTDSP2, UBE2H, RNF180, ACADSB, TM4SF5, EMX1, PPP1CB, ARHGAP21, VMO1, TINF2, SCD, DLG2, ENPEP, LRFN5, PIK3CA, DDB1, DCTN1,
CYP27A1, MCC, HMGXB3, ALAD, SCAF11, TLK1, CHRNA4, PRDM4, GBP2, FAM135A, PTN, PTPN23, ADGRG2, APPL1, RABEP1, DLG5, LDAF1, TRPV2, NCKIPSD, CAMSAP2, SYCP2L, SLC12A4, RASGEF1A, PALM2AKAP2, TC2N,
EPHX1, NDRG2, LYNX1, SCRN1, MTMR3, MSX2, FAM107B, LMBR1, DPP8, PIK3C2G, ETS2, EFCAB14, RNF144A, EGLN1, RIMS3, NLRP5, SH3D19, SAP30L, ACSL3, AMIGO1, WWP1, CCDC184, SLAIN1, AC013461.1, TOM1,
EPB41L3, PAM, RAB11FIP5, KIF16B, LANCL1, USP9X, EML5, NXPE2, CCDC86, SLC46A1, FLNB, SLC7A7, EPSTI1, CD109, PGM5P4, AP1G1, SGPP2, TMEM200C, SIX1, SLC7A8, SMARCA2, EP300, CISD1, SYK, CYP4V2,
GCM2, DDR2, CD59, TNFRSF19, C10orf71, DHX40, DDX3X, NINL, EEIG1, CCDC91, NF2, FAM13B, ARHGEF12, LRRFIP1, EML1, ACVR1B, SHTN1, FAM117B, KL, IPO8, TMEM127, BRPF3, CNNM3, NHLRC4, NDUFS1,
UTP14C, FILIP1L, PPM1H, NUAK1, ARHGEF37, KCNJ13, DNAI3, IL4R, DMRT2, HELZ, MTUS1, NDST2, PALLD, IP6K1, ZBED10P, SUCO, EPS15, TDRKH, TBC1D5, RXRA, UGDH, ATP10D, PLAT, SNX19, ZNF516
